Organism: Mus musculus
Source: Enrichr library MGI Mammalian Phenotype Level 4 2024
Set type: genes associated with a phenotype
Resource: http://www.informatics.jax.org/

Genes (9):
- Nkx2-1 (NK2 homeobox 1)
- Dkc1 (dyskeratosis congenita 1, dyskerin)
- Hoxa5 (homeobox A5)
- Pdgfa (platelet derived growth factor, alpha)
- Npas3 (neuronal PAS domain protein 3)
- Sftpa1 (surfactant associated protein A1)
- Mfap4 (microfibrillar-associated protein 4)
- Cav1 (caveolin 1, caveolae protein)
- Cby1 (chibby family member 1, beta catenin antagonist)

Gene set: Abnormal Pulmonary Alveolar Parenchyma Morphology MP:0010901
